Gene set: GLUTAMINE STARVE DOWN
Species: Homo sapiens
Database: SignatureDB (Staudt laboratory)

Genes (313):
- ABCF1
- ACAT2
- ACLY
- ADAM19
- ADCY3
- ADRM1
- AHSA1
- AK2
- ALDOA
- ALG3
- ALG8
- AMD1
- ARID4B
- ATP1B3
- ATP2A2
- ATP5MC3
- ATR
- BAZ1A
- BCAP31
- BMS1
- BOP1
- BTK
- BYSL
- BZW1
- MYRF
- KXD1
- C1QBP
- CAD
- CALR
- CAPRIN1
- CCDC6
- CCNB1
- CCND1
- CCT2
- CCT5
- CCT6A
- CDC123
- CDC20
- CDC25A
- CEBPZ
- CELSR2
- CHD4
- CLIC1
- CNGB1
- COG2
- COPS3
- CSE1L
- CTAG1B
- CTPS1
- CTSC
- CYC1
- CYCS
- DDX1
- DDX18
- DDX19A
- DDX19B
- DDX21
- DHCR24
- DHCR7
- DHX15
- DHX9
- DIMT1
- DKC1
- DLEU1
- DNAJA1
- DNAJB1
- DNAJB6
- DNTTIP2
- DOK4
- DPH2
- DYRK1A
- EBNA1BP2
- EBP
- EEF1E1
- EIF1AX
- EIF2B4
- EIF2B5
- EIF4A3
- EIF4G1
- EIF4G2
- EIF5
- EIF5A
- EIF5B
- EMG1
- EMP3
- ERF
- ERH
- EWSR1
- EXOSC2
- EXOSC7
- EXOSC9
- TSLIG3A
- FARSA
- FASN
- FBL
- FDFT1
- FKBP2
- FKBP4
- FUS
- G3BP1
- GCDH
- GCSH
- GJB1
- GMPS
- GOLGA1
- GRIN2A
- GSPT1
- HBD
- JPT2
- HNRNPA2B1
- HNRNPAB
- HNRNPL
- HPRT1
- HRAS
- HS6ST1
- HSP90AA1
- HSP90AB1
- HSP90B1
- HSPA4
- HSPA5
- HSPA8
- HSPE1
- IDH1
- IDH3A
- IDI1
- IFI30
- IFRD2
- ILF2
- IMPDH1
- INHBC
- IRF8
- ISG20L2
- KARS1
- KHSRP
- KPNA2
- L3MBTL1
- LAMB3
- LDHA
- LDHB
- LIMK2
- LMNB1
- LPCAT1
- MAK16
- MANF
- MAP3K11
- MAPRE2
- MAZ
- ME2
- MED12
- MED22
- METTL1
- MLF2
- MLLT11
- MMP15
- MORF4L2
- MPHOSPH10
- MRPL12
- MRPL23
- MRPL28
- MRPL3
- MRPS12
- MTHFD1
- MUC2
- MYD88
- KAT8
- NUCLEOLIN
- NDUFS6
- NME1
- NMT1
- NOLC1
- NOP16
- NOP2
- NOP56
- NUDC
- NUP160
- NUP205
- NUP98
- ODC1
- OGFR
- PA2G4
- PABPN1
- PAICS
- PCBP1
- PDCD4
- PES1
- PFKP
- PFN1
- PGAM1
- PHB1
- PICK1
- PIK3R2
- PIK3R3
- PNP
- POLR2C
- POP7
- PPIB
- PPIF
- PPP1R10
- PPP2R2A
- PRDX1
- PRDX4
- PRMT1
- PRODH
- PRPF19
- PRPF4
- PRPF40A
- PRPS1
- PSG11
- PSG7
- PSMA6
- PSMB3
- PSMB6
- PSMD1
- PSMD11
- PSMD12
- PSMD3
- PSMD8
- PSME4
- PSMF1
- PTDSS1
- PTMS
- PTPN6
- PWP2
- RABEPK
- RABGGTB
- RANGAP1
- RBBP6
- RBM14
- RBM34
- RHOG
- RNASEH1
- RNF126
- RPLP2
- RPS26
- CNOT9
- RRP1B
- RRP9
- RRS1
- RUVBL2
- SACS
- SAR1A
- MSMO1
- SCD
- SEC61B
- SF1
- SF3B4
- SFPQ
- SGTA
- SLC19A1
- SLC29A1
- SLC29A2
- SLC4A7
- SLC5A6
- SLX1B
- SMARCC1
- SNRNP70
- SNRPA1
- SNRPB2
- SNRPF
- SQLE
- SRM
- SRPK1
- SRRM1
- SRRT
- SRSF1
- SRSF2
- SSB
- SSBP1
- STAT1
- STRAP
- SYNCRIP
- SYNGR2
- TAP1
- TARDBP
- TBL3
- ELOC
- TCP1
- TDG
- TFRC
- TGFB1
- TIMM17A
- TMED10
- TMED9
- TMEM109
- TNPO1
- TOMM40
- TOP1
- TRIB1
- TRIP13
- TUBA4A
- TUBB4A
- TUBG1
- TXNIP
- UBAP2L
- UBE2G2
- UBE2M
- UBE2N
- UCK2
- UMPS
- UTP18
- VARS1
- VCP
- VDAC1
- WDR77
- XBP1
- XPO1
- XRCC5
- YIF1A
- YLPM1
- YPEL1
- ZMPSTE24
- ZMYND8
- ZNF207
